# N-acetyl-beta-D-glucosaminide beta-(1,3)-galactosyltransferase activity

Organism: Homo sapiens
Source: Gene Ontology annotations
Aspect: molecular function
Evidence codes: IBA biological aspect of ancestor; IDA direct assay; IEA electronic annotation; TAS traceable author statement

Catalysis of the reaction: an N-acetyl-beta-D-glucosaminyl derivative + UDP-alpha-D-galactose = a beta-D-galactosyl-(1->3)-N-acetyl-beta-D-glucosaminyl derivative + H+ + UDP.

Genes annotated directly (5):
- B3GALT4 (beta-1,3-galactosyltransferase 4): enables, IDA PMID:9582303; TAS
- B3GALT1 (beta-1,3-galactosyltransferase 1): enables, IDA PMID:9582303; TAS; IEA; IBA
- B3GALT2 (beta-1,3-galactosyltransferase 2): enables, TAS PMID:9417100; IDA PMID:9582303; TAS; IEA; 1 more
- B3GALT5 (beta-1,3-galactosyltransferase 5): enables, TAS PMID:10212226; TAS; IBA
- B3GALNT1 (beta-1,3-N-acetylgalactosaminyltransferase 1 (Globoside blood group)): enables, IBA; IEA

Identifier: GO:0008499
Synonyms: UDP-Gal:beta-GlcNAc beta-1,3-galactosyltransferase activity; UDP-galactose beta-N-acetylglucosamine beta-1,3-galactosyltransferase activity; UDP-galactose:beta-N-acetylglucosamine beta-1,3-galactosyltransferase activity
Parent terms: is a UDP-galactosyltransferase activity; is a beta-1,3-galactosyltransferase activity
